PMC6547541-13059 2019 1713 MOESM2 ESM.xlsx-PageRank DN-Unnamed 104
Homo sapiens, Enrichr library Rummagene signatures

Study: PMC6547541
Set type: gene sets mined from supplementary tables of open-access papers
Resource: https://rummagene.com/

Labelled down (13):
- NCOA2 (nuclear receptor coactivator 2)
- NKX6-1 (NK6 homeobox 1)
- NPAS2 (neuronal PAS domain protein 2)
- POM121 (POM121 transmembrane nucleoporin)
- POM121B (POM121 transmembrane nucleoporin B (pseudogene))
- POM121C (POM121 transmembrane nucleoporin C)
- REL (REL proto-oncogene, NF-kB subunit)
- SSB (small RNA binding exonuclease protection factor La)
- TCF3 (transcription factor 3)
- WWC1 (WW and C2 domain containing 1)
- YAP1 (Yes1 associated transcriptional regulator)
- ZNF213 (zinc finger protein 213)
- ZNF880 (zinc finger protein 880)
